microRNA set: Smarcd2
Species: Mus musculus
Database: miEAA, NPInter mature

microRNAs (5):
mmu-miR-329-3p, mmu-miR-362-3p, mmu-miR-654-3p, mmu-miR-542-3p, mmu-miR-880-3p
